Arhgap1
Mus musculus, miEAA, miRTarBase mature

microRNAs (3):
mmu-miR-34b-5p mmu-let-7b-5p mmu-miR-1199-5p
